Transcription factor: LYL1 (LYL1 basic helix-loop-helix family member)
Species: Homo sapiens
Database: TFLink, small-scale evidence

Targets (5):
- ANGPT2 (angiopoietin 2): chromatin immunoprecipitation assay, inferred by curator [GTRD, TRRUST]; PMID 29087512, 22792348, 27924024
- STMN1 (stathmin 1): chromatin immunoprecipitation assay, inferred by curator [GTRD, TRRUST]; PMID 29087512, 27924024, 23000483
- ERG (ETS transcription factor ERG): chromatin immunoprecipitation assay, inferred by curator [GTRD, ReMap, TRRUST]; PMID 27924024, 29087512, 29126285, 21536859
- KCNH2 (potassium voltage-gated channel subfamily H member 2): inferred by curator [TRRUST]; PMID 29087512, 21536859
- NFKB1 (nuclear factor kappa B subunit 1): inferred by curator [TRRUST]; PMID 10023675, 29087512
